# citrate metabolic process

Organism: Bos taurus
Source: Gene Ontology annotations
Aspect: biological process
Evidence codes: IBA biological aspect of ancestor; IDA direct assay; IEA electronic annotation; ISS sequence or structural similarity

The chemical reactions and pathways involving citrate, 2-hydroxy-1,2,3-propanetricarboxylate. Citrate is widely distributed in nature and is an important intermediate in the TCA cycle and the glyoxylate cycle.

Genes annotated directly (4):
- ACLY (ATP citrate lyase): involved in, IEA
- ACO1 (aconitase 1): involved in, IDA PMID:1281544; IDA PMID:1334546; IEA; ISS; 1 more
- ACO2 (aconitase 2): involved in, IDA PMID:1334546; ISS
- CS (citrate synthase): involved in, IEA

Identifier: GO:0006101
Synonyms: citrate metabolism
Parent terms: is a tricarboxylic acid metabolic process
